Kinase: NUAK2 (NUAK family kinase 2)
Species: Homo sapiens
Database: KEA3, GTEx.coexp library
Content: genes co-expressed with the kinase across GTEx samples

Co-expressed genes (300):
A2ML1, ABTB3, ALOX12, ALS2CL, AQP3, ARF5, ARF6, ARHGAP27, ARHGAP27P1-BPTFP1-KPNA2P3, ARHGEF5, ARK2N, ATP11B, B3GNT8, BARX2, BCL10, BIK, BNIPL, C15orf62, C19orf33, C1orf116, C6orf132, CALML3, CAPG, CAPN1, CAPZA1,
CARD14, CASP2, CCDC12, CCDC120, CCDC137, CDA, CDCP1, CIMAP2, CLCA2, CLIC3, CNFN, CRABP2, CRB3, CRCT1, CRNN, CRYBG1, CRYBG2, CSK, CSTA, CYSRT1, DAPP1, DBNL, DGKA, DHRS1, DSC2,
DSG1-AS1, DSG3, DTX2, DUOXA1, DUSP11, EDAR, EFNA4, EIF6, EMP1, ENDOU, EPHA1, EPHA2, EPHX3, EPIST, EPS8L1, EPS8L2, ERO1A, ESRP1, ESRP2, EVPL, EVPLL, F11R, FABP5, FAM110A, FBXO46,
FKBPL, FRMD4B, FTLP10, FUT3, FUT6, FZD10, GALNT14, GDPD3, GID8, GIPC1, GJB2, GJB5, GJB6, GLTP, GNA15, GNB2, GPR157, GPR87, GRB7, GRHL1, GRHL3, GRN, GSTP1, HES2, HOXB1,
IGSF3, IL18, IL1RN, IQANK1, ITPKC, IVL, JUP, KCNK6, KCTD11, KCTD5, KDF1, KLF3, KLF5, KLK10, KLK11, KRT13, KRT4, KRT78, LAD1, LIMK2, LINC00958, LINC02178, LINC02487, LINC02560, LINC02595,
LINC02621, LPAR5, LTB4R, LY6D, LYPD3, LYPLA2, MAB21L3, MAB21L4, MACROH2A1, MAL, MAL2, MALL, MAPK13, MARK2, MPZL2, MPZL3, MROH6, MUC21, N4BP1, N4BP3, NAGK, NAPRT, NBEAL2, NCCRP1, NECTIN4,
NHERF1, NIBAN2, NLRX1, NMU, NOD2, OR7E91P, OSTF1, OTOP3, OVOL1, PADI1, PAX9, PGD, PGLS, PGLYRP3, PGM2, PHLDB3, PIM1, PITX1, PITX1-AS1, PKP3, PLA2G3, PLD2, PLEKHM1, PLEKHN1, PPL,
PPP1CA, PPP4C, PPP4R1, PRDM1, PROM2, PRRG4, PRSS22, PRSS27, PTBP3, PTK6, PUSL1, PYCARD, PYM1, RAB25, RAB38, RAB3D, RABGGTA, RAET1E, RAET1L, RAP2B, RARG, RBBP8NL, RCC2, RCOR1, REEP4,
RELCH, RHCG, RHOD, RHOV, RIPK4, RNF135, RNF222, RNF223, RNF225, RNPEP, RPS6KB2, S100A11, S100A14, S100A16, S100A8, S100A9, SACK1A, SACK1H, SCAMP2, SCEL, SCEL-AS1, SDC1, SDCBP2, SEMA3F, SEMA4A,
SEMA4B, SERPINB1, SERPINB13, SERPINB2, SERTAD2, SFN, SH2D3A, SH3BP1, SH3GL1, SIRT7, SLC61A1, SLC71A2, SLURP1, SMAGP, SMIM5, SOX15, SPINK5, SPINT1, SPRR1A, SPRR1B, SPRR3, SSH3, SULT2B1, SYTL1, TACSTD2,
TALDO1, TBC1D10A, TBX6, TCAF2, TEN1, TET2, TGFA, TGM1, TGM3, TICAM1, TMEM102, TMEM154, TMEM184A, TMEM40, TMEM79, TMOD3, TMPRSS11A, TMPRSS11B, TMPRSS11BNL, TMPRSS11D, TMPRSS11E, TMPRSS11F, TMPRSS11GP, TP53AIP1, TPRG1,
TPRXL, TRIM16, TRIM29, TSPO, TTC22, TTC9, TTLL12, UPP1, VAMP8, VAV3, VPS25, VPS37B, VPS4B, VSIG10L, YOD1, ZBTB5, ZBTB7B, ZBTB7C, ZDHHC12, ZDHHC13, ZDHHC5, ZNF185, ZNF212, ZNF296, ZSWIM4
